malonic acid
Homo sapiens, DSigDB

Evidence: PubChem bioassay activity

Targets (1):
- NFE2L2 (NFE2 like bZIP transcription factor 2): Ratio Potency (uM) 19.3705 uM
